dysarthria
Homo sapiens, Harmonizome dataset HPO Gene-Disease Associations

Dysarthric speech is a general description referring to a neurological speech disorder characterized by poor articulation. Depending on the involved neurological structures, dysarthria may be further classified as spastic, flaccid, ataxic, hyperkinetic and hypokinetic, or mixed. (Human Phenotype Ontology, HP_0001260)

Link: http://compbio.charite.de/hpoweb/showterm?id=HP:0001260
Set type: phenotype
Association: gene-phenotype associations by mapping disease genes to disease phenotypes
Measurement: association by data aggregation

Genes (206):
AAAS, AARS2, ABCB7, ABHD12, ADA2, ADCY5, AFG3L2, ALS2, AP4B1, APTX, AR, ARSA, ARX, ATCAY, ATM, ATP1A2, ATP1A3, ATP2B3, ATP7B, ATP8A2, ATXN1, ATXN10, ATXN2, ATXN3, ATXN7,
ATXN8, ATXN8OS, AUH, B4GALNT1, BCS1L, BEAN1, BIN1, C19orf12, C9orf72, CA8, CACNA1A, CACNB4, CAMTA1, CHCHD10, CHMP2B, CHRNA1, CHRNB1, CHRND, CHRNE, CLN3, COASY, COLQ, COQ2, COX10, COX15,
CP, CSTB, CTC1, CTSF, CYP27A1, CYP7B1, DARS2, DCAF17, DCTN1, DCX, DDHD2, DNAJC6, EEF2, EIF2B1, EIF2B2, EIF2B3, EIF2B4, EIF2B5, ELOVL4, ELOVL5, ERCC8, EZH2, FA2H, FBXO7, FGF14,
FMR1, FOXRED1, FTL, FXN, GAN, GBA2, GJA1, GJB1, GJC2, GNS, GRM1, GSS, HEPACAM, HEXB, HPRT1, HSD17B10, HSD17B4, HTRA1, HYCC1, ITPR1, JPH3, KCNA1, KCNC3, KCND3, KCTD7,
KIF1C, LMNB1, MAN2B1, MAPT, MARS2, MATR3, MRE11, MTPAP, MTRFR, MUSK, MYOT, NDUFA10, NDUFA12, NDUFA2, NDUFA9, NDUFAF2, NDUFAF6, NDUFS3, NDUFS4, NDUFS7, NDUFS8, NKX2-1, NOP56, NOTCH3, NPC1,
NPC2, NSUN2, OPA3, OPTN, PABPN1, PANK2, PCNA, PDE8B, PDGFB, PDYN, PFN1, PGM3, PIK3R5, PLA2G6, PLP1, PNKD, POLG, POLR3A, POLR3B, PPP2R2B, PRICKLE1, PRICKLE2, PRKCG, PRKRA, PRNP,
PSAP, PSEN1, RAPSN, REEP1, RNF216, RRM2B, RTTN, RUBCN, SACS, SCARB2, SCN8A, SDHA, SERPINI1, SETX, SIL1, SLC16A2, SLC17A5, SLC19A3, SLC20A2, SLC2A1, SLC30A10, SMS, SOD1, SPART, SPG11,
SPG21, SPG7, SPR, SPTBN2, STUB1, SURF1, SYNJ1, SYT14, TARDBP, TBP, TECPR2, TGM6, THAP1, TIMM8A, TOR1A, TPP1, TREX1, TRIM37, TTBK2, TTC19, TTR, TUBB4A, TWNK, VAMP1, VCP,
VLDLR, VPS13A, WDR81, WFS1, WWOX, ZFYVE26
